HP_GASTROINTESTINAL_INFLAMMATION
Homo sapiens, MSigDB 2026.2.Hs, Human Phenotype Ontology

Gastrointestinal inflammation. Inflammation of the alimentary part of the gastrointestinal system. []

Exact source: HP:0004386

Members (190):
ABCB1, ABCD1, ACADVL, ARL6, ARPC1B, ATAD1, ATP7A, BACH2, BBIP1, BBS1, BBS10, BBS12, BBS2, BBS4, BBS5, BBS7, BBS9, BCL10, CARD10, CARD11, CARD8, CARMIL2, CASP10, CDKN1B, CEP19,
CEP290, CFAP418, CHD8, CIITA, COG6, COL17A1, COL7A1, COPZ1, CTLA4, CYBC1, DCLRE1B, DEF6, DKC1, DNASE2, DOCK11, DOCK2, DOCK8, DSG1, ECE1, EDN3, EDNRB, ELANE, ELF4, ERBB2, ERBB3,
F13A1, F13B, FAS, FASLG, FCHO1, FCN3, FEM1B, FERMT1, FH, FNIP1, FOXP3, FXN, GDNF, GLRA1, GLRB, GPHN, GPIHBP1, GPR35, GRB10, GUCY2C, HLA-B, HLA-DRB1, HPS1, IARS1, IFT172,
IFT27, IFT74, IKBKG, IL10RA, IL10RB, IL12A, IL12RB1, IL17RC, IL21, IL37, IL6, INAVA, IPO8, IRF4, IRF5, ITGAV, IVNS1ABP, JAK1, KDM6B, LAMA3, LAMB3, LAMC2, LMX1B, LRBA, LYN,
LZTFL1, MAP3K7, MASP2, MEFV, MEN1, MKKS, MKS1, MMADHC, MMEL1, MMP1, MST1, MYH11, NCF2, NCF4, NFKBIA, NLRC4, NOD2, NOP10, NPHP1, NRTN, OPLAH, PGM3, PHGDH, PI4KA, PIGY,
PIK3CD, PIK3CG, PLCG2, POLA1, POU2AF1, PPFIA3, PRF1, PSPH, PSTPIP1, PTPN6, RBCK1, REL, RET, RFXANK, RIPK1, RNF31, RNU6ATAC, RPL11, RTEL1, SCAPER, SCLT1, SDCCAG8, SEMA3C, SEMA3D, SEMA4D,
SHARPIN, SKIC2, SKIC3, SLC2A10, SLC37A4, SLC6A5, SLC9A3, SMAD2, SMAD3, SMO, SPIB, SPOUT1, SREBF1, STAT1, STAT3, STAT6, STX11, STXBP1, STXBP2, SYK, TCF4, TGFB1, TGFB2, TGFB3, TGFBR1,
TGFBR2, TNFAIP3, TNFSF15, TNPO3, TRAF3, TRAPPC11, TRIM32, TTC7A, TTC8, UNC13D, WAS, WDPCP, XIAP, ZAP70, ZFX
